Tbp (TATA box binding protein) (part 1 of 4)
Mus musculus, TFLink, small- and large-scale evidence

Targets (15797):
Pdcl2 Vill Mgat4f Trak2 Rin3 Il13 Or5p62 Shank1 H2aj Cacng5 Mars2 Gje1 Ciz1 Gm9837 Fggy Akap17b Spopl Frat1 Runx1t1 Mcf2l Rpl39l Cdh5 Fam170a Spred3 Epb41l4b
Slc50a1 Spata3 Plxnc1 Mfsd11 Asf1a Baz1b Ryr3 Pck1 Dusp7 Hspb2 Fer Chst14 Abcd4 Jag2 Ppp1r13l Dvl3 Vars2 Cux1 Cyp2e1 Tmed1 Clptm1l Ggt6 Cryl1 Terb1 Nrm
Klhl31 Heg1 Spsb4 Rprm Als2cl Wwp1 Ada Trim17 Lman2l Smc5 Hebp2 Coro7 Gsta3 Cox5a Gpr19 Nrip2 Tsen15 Cyb5r1 Prm2 Rps27a Cox20 Kcnj2 Snai1 Slc35b3 Grap
Fgf1 D8Ertd738e Gm2237 Barhl1 Ift43 Ptgds Drc1 Zfp84 Lpl Hnf1a Eif1a St6galnac6 Oas1g Zfp706 Ehd3 Spg7 Rbm47 Mapk12 Pou2af1 Tuba3a Scn4a Acsm1 E2f8 Tnfsf18 Ppcs
Trpc1 Gm14401 Cfap221 Ccdc87 Dynlrb1 Gm21886 Etfrf1 Prdm2 Snx32 Jam2 Ier2 Rnaseh2a Tnpo1 Dnaja2 Gnaq Mthfd1l Ndufv3 Gpc1 Actr6 Rtf2 Timm17b Stat3 Rttn Rims3 Rps3a1
Opn3 Rbbp7 H60b Fancd2 Med28 Cav2 Ddx60 Cyb5r4 Etv5 Cdc23 Trpa1 Npy1r Coa7 Tax1bp3 Pdss2 Uqcrh Mcrs1 Hivep3 Rpusd2 Rps6kb1 Ube3b Zfp488 Dnaaf1 C1ql1 Fbxo44
AB124611 Zfp451 Gpx6 Cx3cl1 Mettl21a Cnppd1 Fbxo17 Enpp3 Gpr3 Scgb2b24 Fgf22 Cldn20 Spats2l Clxn Pdxp Drd4 Lrrc14 Mphosph10 Mrpl44 Ptn Or4c3d Rsph3b Prr11 Lep Zfp120
Ulbp1 Mbl2 Rph3al Krtap4-25 Asap3 Igkv14-111 Tnip1 Rnf149 Lum 4930555F03Rik Fam20c Slc12a9 Fam107a Fdx1 Nppb H2ac8 Pth1r Cmtm2a Gcnt3 Acot11 Cyp39a1 Eya2 Polr2l Golga2 Srd5a3
Adamts10 Rmi1 Rnf212 Fsbp Gm20449 Ccp110 Ccdc162 Gsn Atp10a Ranbp10 Abca9 Vps4a Ube2ql1 Zfpm2 Scn8a Prdm12 Otoa Flnc Adnp Sec16a Ctsl Mocs1 Zbtb34 Abcb1b Ptrh1
Pik3r3 Sprtn 4930469K13Rik Ddr2 Oaz1 Klhdc7a Ppp2r3d Btd Coxfa4l2 Alkbh1 Zfp786 Aimp2 Pkdrej Ncs1 Ncoa2 Nr2f2 Atp6v1a Wfikkn1 Vat1l Prpf4b Nudt21 1700029H14Rik Neu3 Ubl4b Fcgr1
Il2rb Ttll1 Bak1 Arhgap27 Mia Rab11fip1 Myo6 Slc35a3 Slc31a1 Abraxas2 Eeig2 Nop14 Kctd1 Rad54l Klf3 Mzf1 Flt1 Ephx2 Nmnat1 Snrpc Galnt17 Ppef1 Gmeb1 Rnf2 Mtnd4l
Ptprg Fank1 Tjp2 Eps8l2 Tada3 Ddi2 Kcnc1 Atp6v1b1 Rbm3 Nckap1l Mamdc2 Mier1 Arhgef25 Slc48a1 Mrpl16 Dnajb3 Spdye4b Wdr72 Cdc37 Kl Cndp2 Dock2 Hs3st3b1 Ppp1r16a Synpo
Lsm4 BC051142 Gm5113 Smim45 Hpcal4 Mmd2 Smarca1 Lix1l Grhl1 Gm28047 Ufc1 Abca2 Bet1 Brd10 Spata31e2 Ube2u Adm2 Sugt1 Oaz2 Sh3rf1 Dtl Gtf2h5 Ltc4s Tlk1 Iglon5
Gng7 Arl2bp Chst5 Arnt Phrf1 Pimreg Cpsf1 Bace1 Stx16 Zfp688 Zkscan2 Asic1 Krtap4-16 Gm9945 Clps Airim Nisch Cacna2d1 Thap2 Porcn Mblac1 Efcab7 Snrpg Cyb561d2 Pcbd1
Snx3 Gipc2 Uchl5 Col6a6 Crebl2 Ccdc17 Lyrm9 Tmem120b Tmem248 Abl2 Duxf4 Gart Myl2 Fosl1 Radx Rtn4rl1 Snx5 Srp9 Cpsf7 Ivd Slc22a23 Churc1 Eif2b5 Adarb1 Rbm42
Slc1a5 Insm1 Nabp1 Wtap Trem2 Zcchc7 Il17d Tbc1d15 Sik3 Rnf123 Rbl2 Foxi3 Gstt1 Traj29 Rxrg B3gnt2 Smim8 Tbc1d8 Stk25 Nav3 Abitram Plcb1 Zfp692 Appl2 Isoc2b
Ddx25 Myl7 Mt1 Fam32a Rps6kc1 Asb17 Vrk3 Bco2 Unc5a Cmbl Igfbp3 Nat8l Ksr1 Kctd3 Btbd7 Galnt6 Cep170 Cyhr1 Camsap1 Klhdc9 Pdik1l Cdk7 Khdrbs2 Pxylp1 Arhgef33
Ninl Akap12 Magi3 Tex11 Sobp Snapc2 Scg2 Rcc1 Nptn Sec11a Ankrd34a Dcn P2rx5 Pbk Arfgef2 Tmem64 Rtn2 Adipor1 Pramel1 Snx10 Nup88 Mybl2 Pdha1 Hnmt Cox6a1
Rapgef6 Cars2 Fkbp7 Jun Pdpn Mtmr4 Ift70a2 Abhd15 Gtf3a Raver1 Tbc1d9b Dpm1 Igdcc3 Krt86 Miga2 Armc7 Tmem242 Ywhah Tpbg Ribc2 Fam133b Nipal3 Katna1 Gpr88 Nrbp1
Shisa7 Gm7008 Arhgef17 Morn1 Ccdc68 Gm6899 Tango2 Arb2a H2-T23 Psmg1 Dst Ash1l Spcs1 Rab34 Btbd17 Grem2 4930408O17Rik Ncaph2 Sohlh2 Evi5l Topors Try5 Rabgef1 Mrps9 Dph3
Slc25a21 Scrn3 Tm2d3 Pdhx Nell2 Osgepl1 Creb3l4 Ccdc62 Paxip1 Trub1 Eif4a2 Serpini1 Gypc Nmu Nbn Ndufaf3 Rnf169 Col24a1 Usb1 Gsto1 Zfp57 Bcl9 Cnga1 Tctn3 Zfp1003
Zfhx3 Cep164 Pld5 Bbc3 Hkdc1 Scmh1 Rbp4 Dbf4 Faah Glis1 Cxcr2 Srxn1 Lefty2 Spryd3 Atxn1 Or5b102 7530416G11Rik Wdr45b Tssk3 Exo1 Rsph3a Prokr1 Afmid Sgms2 Tbxas1
Strn4 Serp1 Galnt2 Mfap1a Eid2 Slc16a6 Gbp4 Zfp184 Ophn1 Cd160 Nr1d1 Prxl2b Ppp1r37 Chrna3 Znrf1 Dcph1 Kbtbd13 Relch U90926 Svop Pcsk1n Zswim5 Hexa Sirt6 Dnajb1
Usp22 Txnl4a Hpgd Rapgef5 Cep112 Bcam Rnf222 Lmntd1 Ap5b1 Prr5 Nfic Sv2a Krtcap3 Bcat1 Ccdc171 Pigc Nek2 Xrcc6 Brpf3 Mthfd1 Spaca1 Igkv2-112 Pwwp2b Trpm1 1700001J03Rik
Usp33 Moap1 A930033H14Rik Ufl1 Syp Vps26a Tecr Ttyh1 Ccdc61 Fam135a Stk32a Mia2 Mmp16 Hmgcr Zfp574 Ms4a4d Cdkn1a Foxn3 Smim29 Inhca Mtap Sqstm1 Kdm1b Ddx56 Nucks1
Adamts14 Amn1 Csnk1e Ano8 S100a4 Brms1 Lrp11 Tnfrsf25 Sds Vma12 Cdc42bpg Cd22 Btaf1 Cltc Sfmbt1 Tes Mrpl21 Alg5 Hapln2 Blmh Psg16 Cd74 Slco4a1 Cct6b Ppfibp2
Ndufs1 Ctf1 Vsig10 Abca4 Wdfy1 Zfp109 Trip11 Ranbp2 Zbtb21 Cd109 Arap1 1700001K19Rik Slc10a6 Stxbp4 Rnf152 Wdr76 Zfp747 Axdnd1 Slc44a2 Get4 Zbtb43 Serpinh1 Numbl Slc27a1 Cpeb4
Csf2ra Gnb1 Hpf1 Cidea Zfp189 9130230L23Rik Chtop Nacad Ttf2 CK137956 Cox17 Ccni Magi2 Pla2g4b Cimip4 Blvra Cyp4f14 Rhob Aqp11 Syncrip Maged1 Gtf3c6 Lpgat1 Tpk1 Fign
Pcdhb20 Xkr5 Prkag3 Ampd2 Tsc22d3 Atp2a1 Serpina1c Paxx Kash5 Mtnd3 Adam5 Tprkb Tgds Rorc Stk36 H1f10 Lox Zdhhc16 Boll Vps54 Lzic Abhd17b Sec24a Cyp7b1 Nfil3
Dqx1 Acaa1a Pdcd4 Tor1aip2 Ltk Golgb1 Abcc9 Traf1 Mast2 Vav1 P2rx3 Trpc5os Rcan3 Znrf4 B9d2 Nkapd1 Naa15 1700067P10Rik Sufu Uqcr10 Pip5k1c Srcin1 Tsx Sycp2 Haspin
Ank3 Gm37389 Mllt6 Erich3 Pdia5 Apol6 Mtnd6 Hyal2 Cenpn Nucb1 Gm20518 Mmut 2610021A01Rik Grm6 Dnaaf19 Snx9 Ttc21b Ppfia4 Qsox1 Phc3 Rhot1 1700129C05Rik Med8 Kcnj16 B4galnt1
Cisd2 Gm11110 Nfatc4 Matn3 Pik3cd Ttc23 Stbd1 Slc25a20 Slc3a1 Hells Slc30a7 Stk16 Sgcb Ppfia2 Mfn1 Barhl2 Ube2e2 Asphd1 Mettl24 Btc Cd300lb D17H6S53E Echdc3 Tmem182 Skap2
Rbpj Zfp748 Ly6k Cd68 Rdh7 Dgkd Sirt1 Gm14393 Gle1 Mrpl50 Mtm1 Ak9 9530002B09Rik Kif23 Stard4 Ptpn6 Sarm1 Arid4b Wwc2 Ppp2r5a Rnf208 Rinl Adap2 Nnat Ggt7
Rgs14 Zbtb18 S100a10 Ptov1 Osbpl3 Slc25a33 Cfap97d1 Mrap2 Hunk Ube2dnl2 Rfx8 Prkab2 Rnf167 Robo1 Pla2g2e Eci3 Twsg1 Chuk Itgb3bp Rab17 Gm13283 Frmd4b Snapc1 Ccn4 Wfdc21
Pls1 Ggcx Defb42 Tmem102 Myo15b Hmcn2 Ipo8 Jpt1 Max Map2k7 Cntfr Tnfaip6 Cox7b Rbfox2 Zfp397 Hadha Dap3 Utp14a Fkbp10 Agrp Mroh8 Cimip2a Supt4a Eya4 Mgrn1
Hs1bp3 Chst2 Depdc7 Il4i1 Tmem255a Mpp7 Nrap Pygb Ifrd2 Pdzd7 C4bp Rps4x Rccd1 Zc3h11a Prr13 Tbrg1 Cnih1 Dhrs13 Slc37a3 Ttc24 Lmf2 Tmem132e Narf Tspear Lrfn3
Ucp2 Rps6ka1 Pigx Slc25a17 Prmt8 Snx12 Dpf1 Smim17 Klhl17 Lig3 Ppip5k1 Hand1 Bad Tomt Hcar2 Gm10308 Copg2 Tmem184c Helz Rpap1 Atp6v0e Dnah14 Cdh13 Tex261 Marchf3
Adam17 Nphp4 Gemin2 Lrrc19 Pclo Pkd1l2 Smc1a Mfsd12 Prr7 Armc1 Rnf7 Pah Immp2l Pdap1 Phf11b Lpin3 Spon1 Cdc14b Catsper3 Erp27 Rbm7 Ppp3r2 Muc5b Armh2 Ncoa4
Ago2 Igsf10 Nme6 P2rx4 Adss1 Rab6b Ssbp2 Tgfbrap1 Nme4 Rce1 Meox1 Syna Dyrk1a Dnajb14 Padi3 Fam107b Chchd6 Septin2 Rps24 Efhb Ndc80 Gcdh Pbx1 Zfp101 Ggnbp2
Foxc2 Bzw1 Ctsk Ado Zfp937 Dnajb4 Slc24a2 Zfp362 Cftr Pip4k2b Oit3 Baiap3 Arl8a Tln2 Arhgap26 Fev Nfe2l1 Uox 2310022A10Rik Dnajb12 Gpatch2l Csk Focad Cdc50b Vwc2l
Sh3bgrl3 Emp3 Clec16a Sycp3 C1qtnf9 Lypd10 Tex44 Brpf1 C1rl Nccrp1 Il12b Lgr6 Ugdh Klra2 Gm5431 Prss59 Mamdc4 Fkbp15 Xbp1 Dnajc5b Gpr75 Fos Kctd18 Cxcl16 Hspb6
Clcn3 Omt2a Qprt Arl10 Gm5444 Fgfr1op2 Atm Or6c66 Rpp30 Csnk1d Duoxa2 Ccdc28a Kcnd3 Abat Tshz3 Spon2 Nipa2 Stub1 Slc25a48 Isoc1 Cdh2 Capza1 Zfp592 Ncbp3 Lap3
Gm867 Lpcat2 Shmt2 D130043K22Rik Helt Kif24 Irx6 Fhl2 Nt5dc3 Mecr Chka Cdkn2d Edn1 Lmnb1 Nuggc Khdc3 Adamts9 Olfml2b Mcl1 Cbx4 Chd6 Krtap17-1 Ckb Dennd5b Acp2
Pcsk5 Zfp652 Ndst4 Fam110c 1700020N01Rik G0s2 Prdm4 Fbxo8 Crppa Nup85 Rpa3 Zfp462 Gpr157 Dennd10 Zfp296 Adam32 Cfap44 Zmiz2 Irgc Gtf2b Abcd2 Abhd12b Myg1 Acsf2 Or2b11
Rmnd5b Larp1b Srarp Ift70b Mctp2 Ro60 Efcab6 Fbxl16 Arhgef40 Csnk1a1 Gm8206 Errfi1 Kcnh2 Hsd3b7 Alox15 Pla2g12a Nr2f6 Mtmr14 Rps10 Ncoa7 Polr2d Tmem123 Slc49a4 Lgals3 Serpina10
Lpar4 Bace2 Sqor Aak1 Bmp4 Med16 Bcl3 Ebna1bp2 H2ac6 Ccnj Slfn14 Prrg1 Tm6sf2 Ate1 Pex10 Madcam1 Fam117b Dexi Nrbf2 Lctl Srp72 Slc35b1 Mtss2 Glb1l3 Fancd2os
Rpl7l1 Lct Gclm Cavin2 Plk5 Pnkd Gopc Zscan21 Gabrg1 Aldh1l2 Zmym2 Eif2s2 Rpe Prdx3 Kcnj8 Sco1 Bnc1 Usp4 Fstl1 Esyt1 Lhb Stx1a Calb2 Fstl3 Vcpip1
Fxyd1 Pdgfc Or7a35 Tsr1 Hcfc1 Mdga1 Cops9 Cmtr2 Lhx6 Xrn1 Daglb Actg2 Serf2 Slc23a4 Leng8 Gulp1 H3c1 Spaar Ccdc121rt3 Mettl18 Slc1a4 Il12rb1 Cyp2d9 Dhx38 Ccdc9
Csgalnact1 Tbc1d22b Hdgf Prrx1 Tnfaip8l2 Gbp5 Opa3 Gtf3c5 Syt14 Tppp Slc25a25 Zfr Klhl4 Mylk3 Prl3b1 Prrt3 Sdhb Hyal5 Zfp952 Igkv12-89 Ppp5c Trim62 Aen Rnft2 Atp11b
Eed Fam149a Plcb4 Cacnb2 Cdan1 Msantd2 Brip1 Ahctf1 Lrfn1 Lpcat3 Wdr70 Xrcc1 Ctsa Wdr19 Mfap3 Trim65 Tram2 Tmbim1 Ankle2 Lztfl1 Zfp354b Spring1 Slpi Zmat4 Ramp1
Pmm1 Cox6c Fahd1 Il6ra Tmem106b Tmem50a Arpc2 Napsa Eef1d Rgs17 Erp29 Ccr7 Tmem273 Plekha4 Cdk5 Lypd4 Hmces Nubp1 Zfp217 Pan2 Rbm46 Or4c15 Prkacb Minpp1 Xpnpep3
Snx25 Mrnip Satb2 Eftud2 Foxred2 Gckr Abhd2 Nudcd2 Itih5 Epha6 Rock2 Cfap126 Kdm5c Pkib Pbld2 Aga St8sia1 Pfdn2 Cul5 Med13l Timcc Utp3 Phactr2 Plppr4 Coxfa4l3
Dnajb9 Dppa2 Ndufaf2 Cspp1 4930447C04Rik Cib1 Coq5 Hbp1 Zfp13 Abcf2 Itsn1 Lcor Ndufa3 Rnd1 Safb Bnc2 Atxn7l3 Scimp Ppp1r36 Iqsec1 Cpne9 Kctd4 Tcp11l2 H2-Q6 Uhmk1
Plekha6 Spata2l Zfand6 Aim2 Wasf1 Rb1cc1 Fam222b Magea13 Adam19 Pde3b Nlrx1 Rfc4 Hoxa10 Bahd1 Tbl2 Ccs Usp8 Gm49948 Psma8 Otx1 Rdh13 Crispld2 Mfn2 Ctdsp1 Plbd2
Swi5 Cep170b Zfpl1 Edem3 Ap2s1 Sh3rf2 Timm17a Vwf Pomt1 Alad Rps23 Mvk 1700029F12Rik Zdhhc8 Mier3 Cacng3 Ncbp2as2 Ficd Celf3 Sytl1 Apoa4 Lrrc71 Drc7 Adap1 Cdk5r2
Nup210l Ndufa1 Rnase6 Eml6 Fkbp11 Tmem68 Abhd12 Cebpg Gls Fadd Gm10300 Txn2 Sftpb Gm20509 Napb Vps45 Dnajc18 Caps2 Mns1 Kifc2 Rin2 Cox5b Ly6h Slc22a14 Plppr5
Tyw1 Lyrm4 Top2b Cby1 Orc3 Dusp14 Emsy Cnih3 Gnpda1 Dennd1a Trp53 Bfsp1 Rsph4a Syvn1 Taok1 Arpc5l Casp3 Zwint Pold1 Nek5 Zdhhc5 Nrf1 Tns2 Mpz Papolb
Eml1 Gfpt2 Rsrc1 Cip2a Septin8 Ipo7 Cetn1 Gstm2 Hilpda Mansc1 Tex30 Gm12117 Rpl13a Bcl7b Scrn2 Cox7a2 Apip Clba1 Cacnb1 Fsd1 Arhgap18 H2ac18 Lyrm7 Vps18 Tlr3
Galnt4 Nrsn1 Mrpl10 Phf20l1 Eef1akmt1 Trib2 Ppib Ncaph Klc2 Eef1g Zfp579 Lrrc59 Hsd17b11 Gm10750 Flot2 Cpsf4l Tceal5 Slx4ip Slc7a1 Pcdha11 Ptgr2 Hrh2 Amz2 Chn1 Foxo3
Zfp628 Ubd Hdac11 Chd9 Adra1d Tbc1d23 Mid1 Gm7361 Pcdhgb4 Zfp551 Dctn3 Mrpl53 Hdlbp Cdc16 Itga5 Ing4 Chrdl2 Samm50 Tmem80 Htra4 Polr1g Nfkbia 1700012B07Rik Cd93 Maged2
Dpysl4 Elmod3 Fbxw8 Retreg1 Prcd Tsc22d4 Ano5 Gprasp1 Hibch Tbx3 Rab1b Cfhr4 Srm Invs Pcolce Gprin3 Tgfbr3 Mrps10 Lyst Mipol1 Igf2r Lrif1 Gtf2h1 Zdhhc14 Cog7
Cstf3 Gm28042 Ticrr Sec22a Bcl2a1b Chrnb3 Taf13 Pcdh19 Tspyl5 Rsbn1 Col2a1 Fam120b Ggnbp1 Bod1 Rbms2 Cyth1 Bzw2 Fbxl3 Lins1 Atxn1l Vmn2r24 Rnf31 Fgf9 Nbr1 Pfkfb1
Gimap1 C2cd2l Trnt1 Naif1 Wrn Prr19 Wdr13 Tbc1d10b Aars2 Dad1 Cdc5l Ptdss1 Cacna1a Trim3 AAdacl4fm3 Or13a17 Ripk1 Me1 Acyp2 Ier5 Mapk8 Sgpp1 Setd1b Upk3bl Muc13
Nr4a3 Tra2a Sesn1 Drd1 AU018091 Zfp712 Kitl 4930553M12Rik Gna15 Rom1 Pabir2 Lemd2 Haus8 Atf7ip2 Gm20683 Ryr1 Tasor2 Galr3 Leo1 Zfp750 Gon4l Vasp Tmem126b Nop56 Lrat
Alkbh8 Usp14 Pde11a Oxnad1 Ehd4 Angptl8 Stpg2 Ifi47 Slc9d1 Ptprr Tro Dlk1 Cfap45 Arhgef3 Cd226 Kifc1 Rwdd3 Cpq Slc38a12 Fezf1 Hmgn5 Gm3086 Slc8b1 Nmt1 Rbm11
Odr4 Tmprss2 Wwox Pawr Ykt6 Phf1 Cbs Dnajc5 Faap20 Sema3a Tnni2 Ppp1r3e Snx22 Rps5 Nr4a1 Elovl3 Rgs19 Ttl Slco2b1 Cox4i1 Nmt2 Ahdc1 Epb41 Recql4 Pcnx3
Krtap9-3 Ppic C1qb Lamtor2 Rfesd Sv2c Usp42 Jph2 Plpp1 Adat2 Sdhaf2 Pyroxd1 Cpeb3 Slc14a1 Popdc2 Setbp1 Cnot9 Klhl23 Rps3 Fbxo36 Pfdn6 Dgcr2 Aph1a Ndufa8 Mfsd8
Cdhr4 Rbm10 Tex264 Uchl1 Ppp1r36dn Gstp3 Tyr Blzf1 Smpd1 Spcs3 Ccdc88c Nap1l2 Ccdc85b Zfp661 Qser1 Zfp629 Tktl2 Oaz3 Col3a1 Ca7 Pkp3 Fam171a1 Tmem263 Zswim4 Cyb5rl
Zhx3 Arhgap44 Pnp Misfa R3hdm4 Cd300lg Traf7 Rps7 Gm28051 P4htm Dph1 Rplp1 Eml2 Mapk14 Nr0b2 Gm10203 Wdr81 Dnmt1 Abhd17a Tmem165 Melk Rab11fip2 Abhd6 Col25a1 Pop4
Vsig10l2 Emc4 Rnf185 Cr2 Gpbp1 Cd320 Mill2 Slc25a28 Apbb1ip Rasgef1b Creb1 Cyp7a1 Lgr5 Bola1 Rad21 Zfp710 Fgd4 Cd79a Nkd2 Stmn4 Jakmip3 Crlf1 Bnip3 Anks6 Kazald1
Cldn15 Smim13 Wnt4 Skp1 Kansl1 Sema5b Armc6 Cdc42ep1 Aste1 Ice2 Tsen2 Eral1 Pgpep1l Rab5if Itpripl1 Abca6 Sec14l1 Cnst Exoc5 Fen1 Glg1 Gpr160 Trio Camta1 Itga9
Glud1 Hif1a 4933402J07Rik Pgf Lhx1 Abcg2 Htr2b Prkd2 Prr16 Rnaset2a Fabp7 Pdxdc1 Iars1 Steap3 Cnrip1 Rec8 Elovl5 H1f4 Spag17 Hacd4 Ly75 Tmem38b Vmn2r118 Slc10a1 Rpl23
Tirap Mcm3 Ube3c Zim1 Commd8 Flywch1 Spaca7b Oxct1 Ak6 Oacyl Ube2o Tmem230 Map3k6 Srsf11 Xpo1 Trappc2 Zg16 Nup188 Akap9 Pag1 Repin1 Hbs1l Tra2b Lrrc8d G430095P16Rik
Cpeb2 Slc16a1 Slc17a1 Prelid3b Pdzd9 Plekhg2 Ccdc91 G3bp1 Atp5f1d Gjb2 Tcim Fgf2 Klf14 Mtfr2 Lce3c Zfp882 Dolk Mpdu1 Gpn2 Mrps18a Procr Ncoa5 Tle1 Anp32b Cfdp1
Acy3 Spryd4 Ppfibp1 Nipsnap1 Cntn5 Kcne3 Dtnbp1 Rpusd3 Zbtb44 Adgre1 Dennd4b Ugt1a6b Stpg1 Skida1 Mxi1 Cacna1g Sema4b Git1 Tmem132b Slc25a1 Ins2 Atp7a Cdk5rap3 Arl2 Appbp2
Trim80 Ppp1r12b Epm2aip1 Irf4 Coa8 Sf3b1 Phactr3 Lpcat1 Secisbp2 Stx19 Akr1a1 Rubcn Zxdc Zbp1 Nipsnap2 Ints10 Sh3rf3 Pfn2 Rnasel Smim1 Zfp410 Ccdc148 Spata22 Ackr3 Hexb
Pomgnt2 Rps20 Sting1 Cul7 Wdr74 Ttll13 Rbak Zfp990 Timp2 Npas2 Fam167a Ddx47 Zyg11a Wnt16 Omg Rfc5 Nod2 Mroh2b Dym Emc10 Atg9a Trim14 Gbp7 Lsp1 Vmn2r3
Gtf2e1 Plcz1 Eif4h Cdh24 Pxk Grk4 Pxdn Basp1 B930094E09Rik Zfp770 Serpinb8 Fam204a Taf1d Disp3 Pakap Colgalt1 Ube2z Tdrd5 Crym Rere Poli Mrpl57 H1f1 Rpl4 Irak1bp1
Rps6ka4 Vta1 Rsl1d1 Eomes Kdm7a Ly6e Map3k7 Trim52 Nhsl2 Cmss1 Styxl1 Gm26965 Ifi35 Gm10549 Gm21985 Otud4 Ptp4a3 Fam20b Glipr1 Nkrf Ogt Cd2 Srsf7 Adamts17 Ubxn7
Phf5a Zfp653 Il1rapl1 Dzip3 Mtfr1 Grid2 Nlrp3 Smarcb1 Gm20604 Slc30a10 Tesk2 Alx3 Arxes2 Mgp Smco4 Tex29 Rilpl2 Mrpl4 Vamp8 Perm1 Dand5 Btnl10 Irf3 Mapk1ip1l Tcte2
Zfp174 Ptf1a Emc6 Dctpp1 Nherf1 Tm9sf4 Trpc4ap Spdye4a Mzt1 Gemin4 Apon Fndc8 Pde1b Wdr17 Dis3l2 Hsp90aa1 Tinagl1 Adig Gm28539 Qtgal Slc5a6 Washc2 Cacna1d Klhl10 Jmjd8
Tenm3 Prss44 Reep2 Bbs2 Wscd2 Smyd4 Kctd19 Naa30 Nusap1 Gm5464 Frs3 Tfec Dcun1d1 Ranbp3 Cnpy3 Mid2 Zmym4 Zfp938 Srpk3 Sytl2 Mgat1 Gm14403 Zfp942 Adtrp Traj35
Ezh1 Iqcc Dip2c Map3k14 Clip2 Cd164 Abcc5 Klb Dnal1 Pde7a Crxos Vmn1r69 Skic3 Eif2s3x Jade1 H2-M5 Gramd4 Asb3 Capn6 Sh3bp5l Zdhhc1 Kng1 Cdk5rap2 Rffl Enc1
Lurap1l Dcaf17 Slc8a2 Tnfsf10 Mtnr1a Tex19.1 Tex48 Cd52 Ankmy1 Psenen Smu1 Lig1 Mthfs Gtf2ird1 Hoxc6 Zfp933 Usp1 Pik3c2a Poc5 Cspg4b Slc6a12 Dnali1 Lipg Hhat Grm2
Tas2r16 Psmd1 Ovca2 Slc25a44 Fbxo38 Tm2d2 Defb1 Brwd3 Zrsr2-ps1 Ints4 Cacnb3 Lama4 Zfp619 Ppp1r3a Copg1 Ano4 4921504E06Rik Rsu1 Efcab11 Krt222 Osgin2 Ddx39a Tex22 Zswim9 Zmynd15
Tfam Nf2 Dmrtc2 Slitrk3 AU015836 Usp51 Armc12 Cdyl Bcl7a Prg4 Lrfn5 Ap4b1 Cd274 Ndufs6 Camkk2 Mtmr6 Galnt13 L3hypdh Usp47 Exph5 Adamts4 Espnl Tbkbp1 P3h2 Tmco1
Fbxo32 Fmn1 Serpina1a Nupr2 Sptbn4 Gsdme Bin3 Aldh7a1 Krit1 Etnk2 Acan Gab3 Abracl Itgb1bp2 Kctd13 Klhl8 H2ac10 Sh3bp5 Spesp1 Nanos1 Ubap1 Rgp1 Esrra Shc2 Swsap1
Nom1 Hykk Ddit4l Per2 Fgf21 Kif21b Rnf217 Irgm2 Tacc3 Nsd2 Sdhc Fntb Ubap2 Spata4 Wbp4 B4galnt4 Col6a5 Kcnh3 Cdk2 Epas1 Ugp2 Cdkl2 Tlcd3b Chst4 Sars2
Gja1 Eps15 Gm17606 Syn2 Tex24 Fut2b Nprl2 Trmo Rprd1a Lrrd1 Sdhaf3 Ubr4 Enpp1 Ddah1 Lrrc24 Sidt2 Rab27a Mplkip Pdzrn3 Pilrb2 Atp12a Dlgap1 Sbk1 Sez6 Fus
Bpifb6 Gnptab Caprin2 Selenos Eif2ak2 Inpp1 Rufy1 Anks3 Ift20 Ptpra St18 Mospd1 Bcat2 Tc2n Gpha2 Inpp5e Gm10778 Ccng2 Pcmt1 Il11 Nfkbil1 Traf5 Vash1 Casp4 Tbck
Slc12a4 Cast Erh Pcdhga3 Cyren Mapt Ms4a5 Nsrp1 Kdm1a Pcbp3 Foxa2 Abhd16a Sbf1 B4galnt3 Nexn Fam78b Slc1a1 Slc19a2 Nsd3 Herc2 Nr2c2ap Ssr3 Fbln2 Trim8 Mok
Rarb Rpl17 Foxm1 Trappc9 Kif14 Txn1 Rbm48 Tspan15 Coq2 Gnl1 Phb1 Syde1 Coro1c Pgls Dhcr7 Mcoln1 Primpol Myrip Bsdc1 Itga8 Erlec1 Fbxo4 Becn1 Tmem176a Pik3r2
Trappc14 Cfap300 Cela1 Bcap29 Dnajc3 Iqcm Commd10 Pbx2 Erfe Gm12353 Actn1 Znhit1 B3galnt1 Det1 Uqcc5 Spry1 Hes6 Aspdh Slc39a6 Gm3252 Rgl3 Baz2b Gm17324 Fam234b Scarb1
Rab24 Fbxo39 Mgat4a Unc93b1 Mesp1 Fitm1 Lratd1 Banf2 Prpf4 Ece1 Abl1 Snrnp48 Hmgxb4 Ankar Zfp773 Micall2 Oip5 Vdac3 Wdr25 Pgk1 Zfp595 Plekhb1 Pde8b Smarca5 Cdc50a
Zscan26 Mospd3 Ube2j1 Prlr Rab11b Slc6a6 Smo Zic4 Tmem259 Ldlr Gm43720 Nr1h4 Ftcd Nipal2 Fuz Fut9 Slc25a5 Aqr Arl6ip5 Slc13a4 Tdg Dcbld2 Rmnd1 Setd7 Slc25a27
Rbp7 Tnfaip8l1 Cyp4f39 Tmem115 Prmt6 Ubxn2a Drgx Atp6v1e2 Tymp Gpr17 Mrpl49 Rpain Zcwpw1 Cald1 Gapdh Pccb Cxxc4 Chrna7 Rgs9bp Taf3 Smad6 Eif4b Arc Rbpms Lrig2
Insig1 Chrac1 Gm5105 Wnt9b Sprn Tmod2 Stx12 Atp5pd Lrrc30 Gm28043 Auts2 Atp6ap1 Dact1 Dclk1 Irgm1 Lrp3 Gpatch11 Ube2j2 Spata18 Wnt9a Wfdc10 Prss52 Slit3 Fam222a Tarbp1
Prpf40b Ubxn1 Gli3 Abca1 Creld2 Ngdn Fam221b Card9 Podxl2 Mapkapk2 Dph6 Vps37d Pcna Adhfe1 Magec2 Tcta Izumo1 Slc39a14 Tbxa2r Ttc13 Gpr18 Col22a1 Sez6l Cldn10 Clec2m
Eif4e2 Dmac2l Dmac1 Dcaf11 Dlgap3 Tmem62 Usp29 Surf2 Nkd1 Acsl6 Klk1b8 Rcbtb2 Nsun6 Anxa5 Pdia2 Cptp Fam168b Rnf8 Cers6 Rsph10b Utp14b Supt6 Mmp13 Igbp1 Pkig
Mta2 Aldh1l1 Hsf2bp Sec23ip Csrp2 Trim56 Med4 Dhx9 Vma21 Tnnt3 Zfp513 Arf3 Zfp1 Rab3b Bcl2l2 Hdhd3 Ids Cbarp Slc35f5 Kmo St6galnac4 Ttc6 Or5k1b Abcb9 H2bc4
Dlgap5 Ppp2r2c Tmem176b Myh14 Tbl3 Morn2 Polr3gl Foxl2 Ahcyl1 Lat2 Tyw5 Gm14548 Atxn2 Ago1 Adamts20 Tlx3 Ap1s2 Ttll4 Pitpna Obsl1 Slc25a35 Hmgb3 Zfp1005 Mdc1 Gtpbp4
Hecw2 Knop1 Pik3r4 Upk1b Rpl35 Paqr9 H2ac7 Gpr137 Tubb2b U2af1l4 Lrrc72 Bmpr1b D2hgdh Mrm1 Chic2 Trim72 Shisa5 Ndst3 Wars1 Arrdc2 Otud6a Krt15 Usp10 Slc30a5 Cyfip2
Gsta2 Apoa5 Gpbar1 Tmod1 Smim11 P2rx2 Slc2a8 Aqp5 Eci1 Sec14l5 Shcbp1l Fbxl17 Gpatch1 Plekhf2 Atp6v1c2 Elavl3 Igkv4-55 Usp17le Slc35f2 Ccn5 Or13p3 Ttll6 Slc26a11 Acadm Gba1
Zswim8 Esr1 Prox1 Lmbrd1 Fasn Zfp2 Stox2 Asic4 Anapc16 Tmem278 Fam90a1b Fgd1 Pagr1a Itsn2 Mtmr12 Zfp715 Ints12 Lyve1 Tspo Smim33 Phip Prl2a1 C1galt1c1 Cyp2b10 Vars1
Tbx22 Ccdc201 Il1a Colq Khsrp Fabp6 E2f2 C9 Col16a1 Amacr Gldc Cebpb Zgpat Fosl2 Ube2i Alcam Ubash3b Nod1 Cryz Slc6a17 Bdkrb2 Plekhg4 Katnbl1 Capza2 Prss16
Exosc7 Fut8 Fbxw10 Nr5a1 Zfp37 Slc4a3 Gng13 Sox21 Calhm1 Pelo Prr15 Ccdc127 Gpn3 Zfp697 Trak1 Sel1l2 C2cd4b Tfdp2 Mageb16 Spmip7 Rbm4 Optc Nostrin Bltp3a Ifi209
Alg1 Slfn4 Igtp Mrps18c Pole 1700069L16Rik Bglap3 Hbegf Cd28 Ppp2r5d Capn12 Nceh1 Smad3 Ctsd Fgd5 Acat3 Zbtb7c Pitpnm2 Rfx2 Dgcr8 Dhx33 Pthlh Hpcal1 Ehmt1 Mgat5b
Snrpd3 4930550C14Rik Fkbp14 Slc16a13 Htr5a Cyp3a25 Cyp2d26 Limd2 Gm527 Eng Slc22a5 Hvcn1 Rdh12 Zbtb10 Sirt3 Mgst1 Nenf Hmx3 Col26a1 Gls2 Polr3c Tie1 Selenbp1 Cyp3a16 Hic2
Vav2 Depdc1a Renbp Dipk1b Hsf4 Clstn3 Mta1 Myo19 Orc2 Kctd20 Ubxn4 Zbtb33 Alkbh2 Cbx7 Iqcg Bin2 Wipi2 Ktn1 Chchd3 Has3 Ttc8 Igkc Prdm1 Btk Tgtp2
Sardh Agmo Nfkbie Dennd2c Tmsb4x Tdp2 Ppp2r5b Gpi1 Mboat7 Omd Ttc17 Prph Papln 1700003F12Rik Pmvk Hspa14 Psmb3 Micos13 Rtp4 Tmem88 Nav1 Osbpl11 Epha1 Kcna2 Scaper
Ltbr Kcnk2 Vmp1 Dazl Akna Enho Ywhaz Ipcef1 Lhpp Eif2b4 Ing3 Fh1 Hprt1 Usp17lc Fam43b Sik1 Tmem209 Clta Ttc9c Vtn Pkd2l2 Fth1 Ctse Spmap2l Zdhhc23
Atf5 Cyp2j6 Faap100 Gm26920 Rap2b Dennd2b Col6a3 Synm Arsk Fgfrl1 Tnfsf13 Tbcel Kir3dl2 Extl1 Got2 Bcorl1 Chd5 Olfml2a Rbfox3 Lsm3 Fgfr4 Dvl1 Mdfic Sacs Ndufs4
Reep4 Mbnl2 Afg2a Med11 Lynx1 Vps13d Srp19 Pard6a Coa3 Adprhl1 4933408J17Rik Ap3m2 Fam193a Cyp1b1 Coq7 Pla2g6 Rbp2 Csf2rb Frem2 Rdx Gtf2h4 Tmem91 Dchs1 Ace B3gnt7
Map7d2 Dydc1 Igfbp2 Sdf4 Nfib Rps29 Mlkl Sgpl1 Tmem39a Sptssa Matr3 Rpl13 Zscan25 Mmd Nudt17 Jrkl Zfp27 Trp53tg5 Paqr3 Peli2 Foxr1 Cnot2 Cmklr1 Zfp998 G3bp2
Arhgef4 Dock11 Coro1a Rac3 Tma7 Dedd2 Scyl1 Sema3d Slc4a1ap Lpp Tmem11 Tpi1 Gmps Upp1 Ifnar2 Hephl1 U2af1 Psmb9 Ppm1m B4gat1 Prkra Smarcd3 Loxl1 Nsf Pbx4
Loxl3 Bltp3b Tmem151a Cyp8b1 Ankrd13c Pcmtd1 Zfp106 Rbm33 Tnpo3 Med25 Rell1 Ssh1 Ubxn6 Rilpl1 Ube4b Ces1g Hmgcs1 Pacsin2 Cuedc2 Mgarp Mtres1 Krt81 Tmprss3 Zfp747l1 Ndufs2
Mtmr2 Cops8 Tmem151b Abhd4 Thra Mtcl1 Kank2 Cdo1 Plcd3 Kcnq3 Pde2a Usp18 Dnase2a Samd15 Shisal2a Nudt18 Kdm6a Shtn1 Prex2 Zyg11b Klhl11 Cbfa2t3 Sypl2 Cdc37l1 Rpl21
Prkcb Sh3bp4 Kcnh1 Cldn3 Kiaa0100 Acot8 Trappc6b Nuak1 Arf6 Lamb3 Vegfc Rarg Agpat1 Mppe1 Myo1c Pianp Slx1b Phox2a Klhl14 Khdrbs3 Tril Tbc1d31 Polr3d Or4c3 Psmd3
Top3b Ndufb10 Prune2 Coq10a Lmntd2 Elane C1qbp Hdac9 Mapkap1 Skint1 Dusp4 Pigo Rhoc Prorp Dnpep Cpsf4 Mcidas Mgat2 Zfp112 Mrpl36 Septin1 Dcp1a 9430015G10Rik Cdc20 Zgrf1
Marcksl1 Ttc38 Fis1 Or13c25 Nkx6-2 Dram1 Krt79 Gas7 Akt1s1 Sema4a Mrpl2 Dhx58 Gpr155 Mnat1 Nol4l Mcam Oprd1 Mrps18b Ppcdc Mndal Parp8 Arid5b Slc13a3 Trim68 A730049H05Rik
Erich6 Siah1b Map4k4 Entpd3 Chi3l1 Sgsh Tnfsfm13 Lilrb4a Agtr1b Slc45a2 Zscan22 Slc68a2 Vamp3 Gm8127 Tnks2 Lmo4 Matn4 Gnai3 Nkx2-4 Erp44 Ephx4 Fam217b Nxf7 Spag5 Ets2
Srrm1 Dcdc2b Dpagt1 Ppid Pom121l12 Fcgr2b Mapk3 Zfp936 Psmd6 Traj34 Eif4ebp1 Ssrp1 Tec Rnf111 Rsph9 Otud7b Rnf24 Mvd Adamts15 Ptpro Msmo1 Chid1 Irf7 Prss41 Ccdc42
Dhx16 Zfp819 Ccdc74a Sertad3 Gemin6 Adamtsl4 Gak Irx1 Alkbh6 Zfp30 Dera Tubb5 Tigd2 Arpp19 Trnau1ap Gstt3 Selenow Tigit Kcnab3 Fbxo3 4933427D06Rik Scamp1 Zfand2b Ubl5 Rpl27a
Hspb8 Samd4 Nr2c1 Upf3b Rpl11 Esrp1 Cgrrf1 Rbm14 Or10ak8 Tnpo2 Cyb5d1 Ppih Aurkc Luc7l2 Rmi2 Rnpepl1 Prpf39 Tma16 Dnai2 Rec114 Gjb5 Fbxo6 Ugt1a8 Tulp3 Cfd
Urod Dmxl1 Rbmx Vgf Kcnc4 Rpl37a Ppp1ca Pxdc1 Miip Sfmbt2 Zfp638 Tmed6 Lsr Avpi1 Rtl8b Cadm3 Heatr3 Sppl3 Ube2q1 Smndc1 Nr2c2 Rasgrp2 Usp53 Mturn Snca
Pced1b Ttc33 Tars1 Mybpc2 Accsl Htra3 Ndufb2 Iqck Polr1f Gk Tal1 Slco6c1 Ppme1 Prkag1 Ncf4 Klhl13 Nab2 Crtap Rer1 Frg2f1 Aldob Golim4 Mug1 BC034090 Itch
Foxq1 Etv3 Bfar Unc119 Flii Spink10 Sema6b Fchsd1 Ethe1 Ifit3 H3-3a Cox7a1 Cimip5 Nthl1 Tmed7 Wfdc12 Tmc4 Exosc9 Eif3f Syne1 Gys1 Ca11 AI606181 Sorl1 Usp54
Sox14 Map3k5 Gngt2 Cd200 Dtd1 Mybph Zfp65 Vsx2 Lrrc14b Ppp1r18 Etv1 Elobl Terf1 Gmeb2 Cables1 Wdr33 Eaf2 Pex11g Prrc1 Suclg1 Etnppl Slc7a14 Rpl23a Irf6 Klc3
Ginm1 Suds3 Enkd1 Timp1 Spata24 Timm10 Ccndbp1 Slc44a3 Plcl1 Polr3h Gstt2 Plk4 Mnmip1 Pxn Suco Ackr1 Glis2 Rpl10a Or2r3 Ip6k2 Bag2 Smdt1 Edrf1 Slc41a1 Lonp1
Snrnp40 Dlgap4 Yipf1 Slc35d1 Timmdc1 Cyp4f13 Taf7l Gm9949 Srms Abcb4 Ino80e Id3 Mlxipl Snx4 Por Ccar2 Or5p68 Ints6 Fgd3 Cmc1 Rln1 Fap Arel1 Cops7b Tmem40
Tmem171 Col8a1 Fitm2 Rnf43 Tmem53 Jade3 Fcor Coq10b Nlrc5 Plppr3 Kcnb1 Ftsj3 Kcmf1 Rtn4rl2 Hsp90b1 Lgals9 Kndc1 9130213A22Rik Rnf44 Inha B9d1 Dclk3 Ogfr Rnf182 Pidd1
Proz Zfp541 Usp15 Ndufa9 Tmem167b Zfp128 Mbtd1 2310061I04Rik Fmo9 Vcf2 Chpf Rnf32 Slc36a4 Fam219a Tcfl5 Rnf220 D630036H23Rik Fgf18 Erc1 Ddias Lsm12 Csrnp2 Frzb Ldaf1 Ypel1
Tgfa Nanos3 Ypel2 Ano1 Lig4 Htr5b Ptpn7 Dact3 A930002H24Rik Zfand3 Tvp23b Pef1 Wdr7 Noct Polr3g Aloxe3 Ube2e1 Scd2 Helz2 Babam2 Hmgb1 Engase Arhgef10l Igkv10-96 Snx16
Mpeg1 Zc3hc1 Alpl Nedd1 Gpr85 Ttc23l Kctd14 Pcbp2 Jmy Ddx41 Slc30a2 Abcb11 Vat1 Otub2 Ppara Hpdl Nap1l5 Akirin2 Trim36 Igkv1-132 Sstr2 Wdr95 Folr1 Styk1 Col13a1
Gata5 L1cam Trappc1 Iqcf5 Zfp81 Fcgbpl1 3110070M22Rik Ssc5d Spout1 Dusp26 Fbxl20 Yy2 Zfp503 Art1 Prokr2 Iscu Serhl Timm8a1 Gphn Rcor3 Slc17a7 Acsm2 Hsd17b2 Gne Tmem140
Lrrc9 Cldn4 Dock3 Tifab Pdf Gsta4 Snhg16 Syt6 Imp3 Ints5 Gba2 Kng2 Chd2 Arhgef26 H1f6 Rxfp2 Znfx1 Lyn Nacc2 Stx7 Ncald Insyn1 Lingo2 Cntnap3 Speer2
Wdr48 Akr1e1 Adipor2 Akt2 Zfp119a Ccdc97 Apobec4 Exosc1 Gtf3c3 Igll1 Prrg3 Snx7 Cystm1 Tbx6 Polr2a Ppp1r3g Rassf3 Rfx4 Ctnnb1 Deaf1 Icmt Atp13a2 Angptl3 Capn2 Slc2a12
Tmc7 Mtch1 Arhgap4 Mb Dolpp1 Fzr1 Zfp945 Eif2b3 Ttll12 Ntan1 Bcl7c Zfp385a Zkscan1 Cdkn2c Mid1ip1 Fkbp4 Cdkl3 Npc2 Inpp4a Dgki Adcy1 Tarbp2 Klf7 Or5an1b Sun1
Riiad1 Mrps2 Nme7 Prtg Sparcl1 Pi4ka Pggt1b Dennd5a Tmem145 Tob2 Cckbr Snx27 Lrch4 Zfp248 Qtrt2 Cdk10 Tmem268 Pcdh1 Armh4 Whr1 Mipep Aldh2 Serinc4 Efcab5 Arf1
Siah2 Sde2 Slc24a1 Marchf5 Zscan29 Slc39a3 Vit Sbds Gli1 Exosc5 Atp6v1g2 Atp8b4 Trim2 Ybx3 Rdh16 Ddit3 Kcnip4 Inpp5f Gm28044 Chst12 Gm10604 Gucy1a1 Zmat1 Gm9903 Sec24c
F2 Clec12b C1qtnf1 BC030500 Pfn3 Kcnmb4 Capn1 Dusp13 Cmtm6 Klk7 Stra6l Kalrn Ccdc32 Ankrd28 Msmp Vps13b Pik3r6 Ncbp2 Med19 Rpn1 Washc3 Numa1 Extl3 Pdp1 Chd7
Cpb2 Gm17428 Klhdc3 Ciao2a Map2 Plaat3 Selenoi Tmc8 Emg1 Rcn3 Tigar Tmed4 Bpgm 1500011B03Rik Ppm1g Myo7a Donson Tank Brwd1 Or5w1 Taldo1 Zfp622 Rnf25 Clcn6 Gm3604
Ccdc9b Otud1 Magea2 Pla2r1 Tubgcp5 Tcl1 Kctd2 H4c1 Calcr Mafk Gab2 Frat2 Kdelr1 Ppargc1b Alg11 Ldhb Ugt2b36 Bin1 Ero1b Dpcd Ppp1r7 Plekhg6 Enah Mest Slc25a29
Phf24 Ifitm3 Rnf215 Sart3 Mybpc3 Ccrl2 Map3k2 Eif1ax Zfp407 Cyp3a13 Heatr1 Sap25 Hdc Slc13a2 Gm20481 Qtman Ky Igf2 Slc7a6 Snurf Cers5 Mmp17 Rabepk Ezh2 Pole2
Csnk2b Slc30a6 Zfp251 Atp1a1 Begain Bmpr2 Dlx1 Mtx1 Crls1 Tagln3 Cdk6 Asxl3 Nrn1 Tmem161b Ccdc174 Kif22 Ms4a14 Gbgt1 Cd84 Txnrd2 Cep95 Hcfc1r1 Tut1 Grb10 Ms4a20
Gabarapl2 Tnrc18 Otulin Jak2 Rab8b Rhod Kif26a Chst10 Spata33 Scarb2 Derl1 Nlrp4f Cldn5 Uqcc6 Tcf19 Dynlt1 Tbc1d8b Prl3d1 Alk Mphosph8 Piwil1 Kctd12b Inpp4b Lyzl4 Lars1
Ly6a Armc3 Polr1h Tmem184b Scn4b Asb14 Kcne1 Ptpn14 Icam4 Lims1 Orm3 Rtbdn Gm10401 Gm10644 Hexd Vmn1r220 Kcna1 Cldn19 Spata21 4930535I16Rik Adrm1b Pcsk6 Trnp1 Nmral1 Slmap
Sorbs1 Esco2 H1f0 Tada2b Vsir Smim18 M1ap Mfng Myef2 Gm5148 Magix Zfp493 Lcp1 Tasp1 M6pr Psmg4 Rpl10 Fate1 Arl4a Rhog Snu13 Gpr176 Ogfod3 Frmpd1 Psip1
Ppp1r13b Gm42791 Nmd3 Shank2 Tmem120a S100a16 Grik4 Etfa Serpina3i Zfp612 Cyth4 Rrm1 Nip7 Plcxd3 Prlh Nit1 Polr2h Gm27021 Map3k10 Sstr4 Sla Idh2 Pmis2 Slc9b2 Hapln3
Srprb Ctxn1 Cyth2 Msln Nsmce4a Rhbdf1 Map3k4 Actb Hip1r Gem Stx18 Snx17 Ccsap Tubgcp2 Ccer1 Cramp1 Pank2 Rnd2 Asb1 Chek2 Scaf11 Fbxo43 Sox13 Mlycd Cd38
Ciao2b Slc1a3 Vax1 Sys1 Cry2 Kpna2 Sack1d Vash2 Ppp1r9a Fxr2 Ppp2r5e Dnah1 Wbp1l Stk17b Sema3e Rab9 Pnldc1 Mcu Lrrc2 Epc2 Rab31 Scml4 Zbtb48 Cpsf2 Slc25a13
Pten Tmem218 Elf1 Prr23a3 Svip Mfsd2b Edc4 Acod1 Klk5 Ighj1 Cwc15 Fetub Spidr Prg2 Ankmy2 Syn3 Hibadh Ramp3 Gabbr1 Ypel5 Susd2 Snrpa Dhx15 Coro6 Kcnv2
Ppp2r2b Zbtb8os Zfp1006 Ap5s1 Tecpr1 Ambp Cd70 Dazap2 Hoxd13 Laptm5 Fbxw9 Gm20532 Tbccd1 Zfp282 Ube2f Aldh1a7 Cyp4b1 Cdc34b Rack1 Slc18b1 Drosha Cbfb Myb Aph1b Ghrh
Cib2 Epb41l3 Rrad Rtl6 Rpap3 Nxpe2 Tomm20 Dusp11 Vpreb3 Neurl4 Mtnd5 Bex6 Eif2s3y Lin28a Gpr22 Thap1 Fam3c Dnah8 Grik5 Clpx Sema5a Wdhd1 Ppp1r9b Hace1 Trarg1
Nploc4 Wdr54 Abcb10 Actr8 Atp6v0a4 Tbc1d1 Fam76b Camk1d Rnf138rt1 Ctns Egr2 Twf2 Golga3 Cxxc5 Dxo Dus3l P2ry10b Tecpr2 Sult6b1 Noc3l Gm3336 Stra8 Kcnc3 Tgm1 D930020B18Rik
Rnf130 Arl14ep Ugcg Ncor2 Pcdh10 Rapgef2 Fuca1 Cyp46a1 Tpcn1 Spag4 Shfl Zmym3 Rab42 Tulp4 Ccdc157 Ttll5 Cyp4v3 Rgmb Ptprk Tmem144 Slc7a11 Gnai1 Klc4 Hikeshi Mob2
Mxd4 Ascc2 Fbxo27 Trim41 Mmp14 Nol8 Gm16181 Tuba1b Plagl2 Plbd1 Phactr4 Cd3g Gclc Mtrr Slc22a21 Prr33 Tsnaxip1 Klrg2 Gsg1 Gimap8 Ech1 Kxd1 Serac1 Tmx4 Gns
Nt5dc1 B4galt6 Dcp2 Plin5 Fcgrt Skil Podn Rabl3 Smpdl3a Ndufb11 Rabif Ssb Slc10a3 Asap1 Dguok Thap4 Zdhhc20 Extl2 Pkdcc Scn7a Uspl1 Areg Traj15 Spty2d1 Flt4
Hmgn3 Rgs4 Unc13a Atg7 H6pd Ppp1r3f Irs4 Wdr24 Erich6b Gm14443 Gstm1 Gm11042 Caap1 Ero1a Nudcd1 Ccdc81 Zfp512 Acr Megf8 Ankrd69 Triobp Gdpd4 Ap2a2 Vrtn Gm43738
